Disease: autosomal dominant craniodiaphyseal dysplasia
Species: Danio rerio
Database: Alliance of Genome Resources disease annotations
Description: A craniodiaphyseal dysplasia that has material basis in heterozygous mutation in the SOST gene on chromosome 17q21.
Identifier: DOID:0080807
Synonyms: CDD
Parent terms: is a autosomal dominant disease; is a craniodiaphyseal dysplasia
Evidence codes: IEA electronic annotation

Associated genes (1):
- sost (sclerostin): implicated via orthology, IEA based on SOST (Hsa)
